Organism: Homo sapiens
Source: Human Phenotype Ontology gene annotations

Genes with this phenotype in their diseases (6):
- FHL1 (four and a half LIM domains 1): X-linked Emery-Dreifuss muscular dystrophy (ORPHA:98863, frequent)
- LMNA (lamin A/C): Autosomal recessive Emery-Dreifuss muscular dystrophy (ORPHA:98855, frequent); Autosomal dominant Emery-Dreifuss muscular dystrophy (ORPHA:98853, frequent)
- SYNE1 (spectrin repeat containing nuclear envelope protein 1): Autosomal dominant Emery-Dreifuss muscular dystrophy (ORPHA:98853, frequent)
- TMEM43 (transmembrane protein 43): Autosomal dominant Emery-Dreifuss muscular dystrophy (ORPHA:98853, frequent)
- SYNE2 (spectrin repeat containing nuclear envelope protein 2): Autosomal dominant Emery-Dreifuss muscular dystrophy (ORPHA:98853, frequent)
- EMD (emerin): X-linked Emery-Dreifuss muscular dystrophy (ORPHA:98863, frequent)

Phenotype: Absent muscle fiber emerin
Immunohistochemistry shows complete lack of emerin protein in the muscle biopsy.
Identifier: HP:0030117
Synonyms: Absent muscle fibre emerin
Parent terms: is a Abnormal muscle fiber emerin
